# MP:0001328 disorganized retinal layers

Organism: Mus musculus
Source: Enrichr library MGI Mammalian Phenotype 2017
Set type: genes associated with a phenotype

Genes (15):
- Col2a1 (collagen, type II, alpha 1)
- Rorb (RAR-related orphan receptor beta)
- Alkbh1 (alkB homolog 1, histone H2A dioxygenase)
- Ccnd1 (cyclin D1)
- Ahr (aryl-hydrocarbon receptor)
- Rho (rhodopsin)
- Ndp (Norrie disease (pseudoglioma) (human))
- Vsx2 (visual system homeobox 2)
- Mcph1 (microcephaly, primary autosomal recessive 1)
- THUMPD3-AS1
- TP53BP2
- Sox2 (SRY (sex determining region Y)-box 2)
- Cdkn1b (cyclin dependent kinase inhibitor 1B)
- Rs1 (retinoschisis (X-linked, juvenile) 1 (human))
- Ttpa (tocopherol (alpha) transfer protein)
